DSTYK (dual serine/threonine and tyrosine protein kinase)
Homo sapiens, KEA3, mentha library

Content: binding partners from mentha

Interacting proteins (36):
- P2RX2 (purinergic receptor P2X 2)
- PLA2G10 (phospholipase A2 group X)
- CTDSP1 (CTD small phosphatase 1)
- NCR3LG1 (natural killer cell cytotoxicity receptor 3 ligand 1)
- RPS9 (ribosomal protein S9)
- SLAMF1 (signaling lymphocytic activation molecule family member 1)
- IL1R2 (interleukin 1 receptor type 2)
- FRMD1 (FERM domain containing 1)
- BSG (basigin (Ok blood group))
- MIF (macrophage migration inhibitory factor)
- ATP5PB (ATP synthase peripheral stalk-membrane subunit b)
- DDT (D-dopachrome tautomerase)
- CEP170 (centrosomal protein 170)
- CDK13 (cyclin dependent kinase 13)
- ARHGAP25 (Rho GTPase activating protein 25)
- GRPR (gastrin releasing peptide receptor)
- DCAF15 (DDB1 and CUL4 associated factor 15)
- CDH13 (cadherin 13)
- MTPN (myotrophin)
- RAB14 (RAB14, member RAS oncogene family)
- CLTC (clathrin heavy chain)
- HSPE1 (heat shock protein family E (Hsp10) member 1)
- B3GNT3 (UDP-GlcNAc:betaGal beta-1,3-N-acetylglucosaminyltransferase 3)
- IKBKE (inhibitor of nuclear factor kappa B kinase subunit epsilon)
- RAB5C (RAB5C, member RAS oncogene family)
- LSM12 (LSM12 homolog)
- CCL22 (C-C motif chemokine ligand 22)
- LAMP3 (lysosome associated membrane protein 3)
- DEF8 (differentially expressed in FDCP 8 homolog)
- MAD2L1 (mitotic arrest deficient 2 like 1)
- RAB2B (RAB2B, member RAS oncogene family)
- DCTN1 (dynactin subunit 1)
- UBE2K (ubiquitin conjugating enzyme E2 K)
- PSMB1 (proteasome 20S subunit beta 1)
- DKKL1 (dickkopf like acrosomal protein 1)
- PSMB3 (proteasome 20S subunit beta 3)
